GO term: microtubule cytoskeleton organization
Species: Caenorhabditis elegans
Database: Gene Ontology annotations
Description: A process that is carried out at the cellular level which results in the assembly, arrangement of constituent parts, or disassembly of cytoskeletal structures comprising microtubules and their associated proteins.
Identifier: GO:0000226
Synonyms: microtubule cytoskeleton organisation
Parent terms: is a cytoskeleton organization; is a microtubule-based process
Child terms with annotated genes: microtubule bundle formation (8); microtubule nucleation (3); spindle organization (66); establishment or maintenance of microtubule cytoskeleton polarity (7); microtubule organizing center organization (36); microtubule polymerization or depolymerization (18); cytoplasmic microtubule organization (21); microtubule anchoring (2); microtubule severing (3); establishment of spindle localization (71); microtubule cytoskeleton organization involved in mitosis (98)
Aspect: biological process
Evidence codes: IBA biological aspect of ancestor; IEA electronic annotation; IMP mutant phenotype

Genes annotated directly (11):
- spd-2 (Spindle-defective protein 2): involved in, IMP PMID:9649522
- gtap-1 (Dynein heavy chain 7, axonemal): involved in, IMP PMID:37313686
- arl-5 (ADP-ribosylation factor-like protein 5): involved in, IMP PMID:15576487
- cdc-14 (Tyrosine-protein phosphatase cdc-14): involved in, IMP PMID:12213836; IBA
- tbcd-1 (Tubulin-specific chaperone D): involved in, IMP PMID:15576487; IBA
- gtap-2 (Gamma-Tubulin Associating Protein): involved in, IMP PMID:37313686
- mei-1 (Meiotic spindle formation protein mei-1): involved in, IEA
- szy-5 (C2H2-type domain-containing protein): acts upstream of or within positive effect, IMP PMID:17446307
- txdc-9 (Thioredoxin domain-containing protein 9): involved in, IMP PMID:15009089; IBA
- gip-1 (Gamma tubulin complex component protein N-terminal domain-containing protein;Gamma-tubulin complex component): involved in, IEA
- spd-3 (Spindle defective protein 3): involved in, IMP PMID:9649522

Genes annotated directly: involved in, IBA (33):
rsa-1, atat-2, tbb-6, cal-8, tba-7, cmd-1, ttll-5, ttll-11, ben-1, elp-1, tbcc-1, ttll-9, tba-5, par-1, tba-4, mec-12, tba-2, K03A1.4, Y73C8B.5, par-3, tba-9, tba-8, mec-17, tbb-4, tba-6,
coel-1, dli-1, tbce-1, tba-1, ttll-4, E02A10.3, T27C10.9, R08D7.5

Genes annotated directly: involved in, IBA; IEA (4):
- tbb-1 (Tubulin beta chain)
- tbb-2 (Tubulin beta-2 chain)
- che-12 (Crescerin-like protein che-12)
- mec-7 (Tubulin beta-1 chain)

Genes annotated directly: involved in, IEA; IBA (4):
- maph-1.2 (Microtubule-associated protein futsch)
- spd-1 (Protein regulator of cytokinesis 1)
- maph-1.3 (Microtubule-associated protein futsch)
- maph-1.1 (Microtubule-associated protein homolog maph-1.1)

Further genes annotated to more specific terms (158):
ags-3, air-1, air-2, apc-1, aspm-1, atx-2, bar-1, bbs-4, bicd-1, bir-1, bir-2, bmk-1, bub-1, C09G1.4, C36B1.14, ccep-97, cdc-25.1, cdc-42, cdc-48.1, cdc-48.2, cdk-5, cebp-1, ced-1, ced-10, ced-12,
ced-6, ced-7, cfap-20, chp-1, cls-1, cls-2, cls-3, csc-1, csn-3, cul-2, cyb-3, cyk-3, cyk-4, dcn-1, dhc-1, dhc-3, dlk-1, dnc-1, dnc-2, dnc-6, dsh-1, dsh-2, ebp-1, ebp-2, ebp-3,
efa-6, efhc-1, egl-20, evl-20, F01G10.5, F47G4.4, F47G4.5, F54A3.2, figl-1, gad-1, gasr-8, gpa-16, gpb-1, gpr-1, gpr-2, grdn-1, gsk-3, H05L14.3, hcp-1, hcp-2, hcp-3, hcp-4, him-10, him-3, hmp-2,
hmr-1, htp-1, htp-2, ify-1, kca-1, klc-1, klc-2, klp-15, klp-18, klp-19, klp-7, knl-1, lem-2, let-711, let-92, let-99, lgl-1, lin-5, lis-1, maph-9, mei-2, mel-26, mes-1, mett-10, mig-14,
mig-5, mls-2, mom-2, mom-5, noca-1, noca-2, npp-1, npp-11, npp-13, npp-3, npp-4, nud-2, ooc-3, paa-1, pab-1, par-5, par-6, plk-1, plk-2, plk-3, ppfr-1, pph-6, ptl-1, ptrn-1, R07E4.1,
rab-28, rec-8, rmd-1, rsa-2, saps-1, sas-4, sas-5, sas-6, sep-1, skr-2, spas-1, spd-5, src-1, sur-6, szy-2, T08D2.8, tac-1, tbg-1, tppp-1, tpxl-1, ubxn-2, unc-116, unc-33, unc-44, vab-10,
wdr-62, wrm-1, Y71H2AM.20, zen-4, zyg-1, zyg-12, zyg-8, zyg-9
